MORF4L1
Homo sapiens, miEAA, NPInter precursor

microRNAs (4):
hsa-mir-107, hsa-mir-222, hsa-mir-29c, hsa-mir-6838
